regulation of synaptic vesicle cycle
Xenopus tropicalis, Gene Ontology annotations

Any process that modulates the frequency, rate or extent of the synaptic vesicle cycle.

Identifier: GO:0098693
Parent terms: is a regulation of vesicle-mediated transport
Regulates: regulates synaptic vesicle cycle
Aspect: biological process
Evidence codes: IBA biological aspect of ancestor

Genes annotated directly (1):
- dnajc5 (DnaJ heat shock protein family (Hsp40) member C5): involved in, IBA
